Curated Gene Ontology annotations of one organism
Evidence codes: EXP inferred from experiment

A2-type glycerophospholipase activity (molecular function, GO:0004623)
- A0A193CHJ5 (Phospholipase A2 crotoxin basic subunit CBc): enables, EXP PMID:35737043

extracellular region (cellular component, GO:0005576)
- C0HK50 (Disintegrin tzabcanin): located in, EXP PMID:26163300

Organism: Crotalus tzabcan
